Gene set: HGC-27
Species: Homo sapiens
Database: Harmonizome dataset GDSC Cell Line Gene Expression Profiles
Description: This human gastric carcinoma cell line was established by culture of the metastatic lymph node from a gastric cancer patient diagnosed histological as undifferentiated carcinoma. (BRENDA Tissue and Enzyme Source Ontology, BTO_0004828)
Set type: cell line
Association: gene-cell line associations by differential expression of gene across cell lines
Measurement: gene expression by microarray

High expression (213):
TAF2, DERL1, TBC1D31, AIMP2, RARG, MMS19, PPP1R3A, DSCC1, RNF139, FDPS, HMGCS1, RNF41, MRPL34, MRPS27, XPNPEP2, ECPAS, OGN, TPTE, RFXANK, OXSM, PIK3R2, CACNA1G, NUP42, ADAM22, BNIP1,
FXYD1, FBXL12, ELP1, PAN2, TWIST1, SQLE, MRPL13, MLLT10, GSTZ1, DGUOK, TRAPPC3, SEC61B, DSC1, SEMA3D, STK16, MRPS14, BMP5, OGA, MTERF4, PLA2G3, ZNF510, ACTR1A, MRPS15, ASB13, RBMX,
NSMCE2, RPP38, GUCY1A1, SRP19, PRKAG1, HSD17B7, ADGRA2, WASHC5, ACTR10, OLFML1, DPH5, MRPL35, LOC155060, CHODL, PPP1R7, ALKBH1, ZNF32, POU6F1, MARK3, TTC27, LAMA2, MXD4, ENPP2, KLHL41, INVS,
NPM3, GDF11, LYRM4, ATAD2, COL14A1, H2AC15, STX4, POLR1F, COPS4, GLT8D2, TRPM3, EIF4B, FKTN, HMGCR, PNPLA3, CA4, MCRS1, SOSTDC1, COL15A1, EXOSC8, ACACA, EIF2B2, IDI1, USP32, RPL26L1,
DARS2, NUDT13, SMAD2, PRRX1, PMS1, RABGGTB, SARNP, RNF170, SPOCK3, TYW2, KCNJ8, ABI2, CRYM, TEX15, R3HDM1, IL11RA, HEATR3, B9D1, USP39, PITX2, PRPF18, TADA2A, RSU1, AACS, IARS1,
ACAT2, NUDT2, USP6NL, FKBP14, EEF1E1, SIAH1, TBCE, SNCAIP, NFU1, PAX9, SEMA3E, SNTB1, DUSP12, PSAT1, HSD17B6, ZNF343, LY6G6D, MIA3, NHEJ1, BRINP3, NSDHL, ZFP69B, ZNF302, LOC642236, ACSL1,
UTP11, PFKM, SLC6A9, TKFC, KAZALD1, USP21, TYW1, ZNF536, CHN1, SFRP4, PGRMC1, MSMO1, LINC00869, BAG2, SMARCAL1, COL21A1, PER3, ARHGEF9, ANKRD7, PLCE1, LSS, STT3A, GOLGA5, OSR2, ANKHD1,
FARS2, UQCRFS1, ZNF146, ZNF571, AARSD1, FGF21, SNX13, GOT1, ELP4, IMMT, BTN3A3, CGRRF1, ZFPM2, PIAS2, SEL1L, MTIF2, TMED1, CEBPG, THOC1, ARMCX3, DBP, POLR3C, MTR, SLITRK5, SCD,
INTS12, NAGLU, CTAG2, MAGEA11, ZFP37, HACL2, SERPINF1, KDM4A, DCN, ADSL, RND2, MAB21L1, HNRNPDL

Low expression (204):
GNAS, GNE, IRS2, ZNF75D, F13B, STYK1, PTEN, ATP13A3, SORBS1, ISG20, IRAK1, EFHD2, GPR135, GALR1, RAB21, ICAM3, ANKLE2, RAB4A, TRMT9B, SAMD9, CHRNA10, LRPAP1, RPL39L, ATP10B, CLEC3B,
GSTM4, SMS, RAG2, GALE, TCIRG1, PPFIA1, GCA, PCK1, SLC12A8, PNLIPRP2, RNF19A, SERPINB4, CAPN15, FAM13C, H3C3, LIMK1, IL36RN, INHBA, LUZP2, ETV4, TSC22D2, F2RL1, CFL1, DTNA, GRAP,
TRIM13, BNIP3, YWHAZ, SOX3, SPATA1, SPAG1, CDH19, PUM1, GABRR1, TICAM1, DMD, HTR3B, KCNMB3, TGFBR2, PIM2, MAD1L1, F9, MX2, TUBB6, KPNA1, PFN1, ACOXL, SRC, DUSP4, GP2,
TCHH, SLC43A3, LIMK2, AP3B2, FADS2, PRKG2, DTX2, HNF4A, FMO3, GRAMD1C, ADGRG1, IL1R2, TREM1, REPS2, TULP4, GBP1, BTBD8, CALML3, HDGFL3, LPAR4, SPHAR, RAPGEFL1, EIF4ENIF1, NOVA2, BBOX1,
DKFZP564C152, CST1, HDGF, PIGA, GRK3, GPR35, HSD17B12, GUCY1B2, ZBTB16, OPCML, RAI2, AKR1D1, GBX2, GCNT1, CYP26B1, TM4SF1, ACTG1, AGO2, KRT18, SCRIB, WDTC1, CSN3, AFF3, TRANK1, TNFRSF14,
BDKRB1, ZHX2, PDPN, NRG1, ZNF257, IGF1, FKBP1A, APOH, MYH9, AREG, SMR3A, AQP5, TRAC, KCNK13, CRYBA2, TSPO2, ATP6AP2, PAPOLB, BMP8A, RNF167, PSMD2, CDH2, ABHD2, TES, COL4A1,
YWHAE, KPNA6, MLH3, DLGAP1, AKR7A3, MSR1, SSH3, VHL, LY6G6C, RGL2, CALB1, CENPQ, LAMC2, ELOVL5, NLRX1, PLA2G2E, NKX3-2, ADAM8, SLCO1B1, GNRH1, GLRA2, TXNRD1, MS4A2, CMTM6, CYP2U1,
MYBBP1A, CDC50B, SERPINB1, LINS1, IFIH1, IL20RA, TGFA, CANT1, IL36R, KIAA0509, POLQ, PTENP1, PLEKHB2, GIMAP5, SLC39A4, SYNJ2, TLR5, HSPB3, SLC26A4, KCNN4, RPE65, RAB35, CYP2J2, LPP, HYMAI,
MAP3K13, STAT1, TNNI1, ARHGEF1
